Organism: Macaca mulatta
Source: Gene Ontology annotations
Aspect: cellular component
Evidence codes: IEA electronic annotation

Genes annotated directly: located in, IEA (15):
- STXBP3 (syntaxin binding protein 3)
- OLFM4 (olfactomedin 4)
- RAB44 (RAB44, member RAS oncogene family)
- LOC706747 (cysteine-rich secretory protein 2)
- RAB26 (RAB26, member RAS oncogene family)
- LTF (lactotransferrin)
- ANXA3 (annexin A3)
- SNAP23 (synaptosome associated protein 23)
- STXBP2 (syntaxin binding protein 2)
- CRACR2A (calcium release activated channel regulator 2A)
- STX3 (syntaxin 3)
- CAMP (cathelicidin antimicrobial peptide)
- CLCN3 (chloride voltage-gated channel 3)
- ADAM8 (ADAM metallopeptidase domain 8)
- ANXA11 (annexin A11)

Further genes annotated to more specific terms (3):
- ORM1 (orosomucoid 1)
- SNAP25 (synaptosome associated protein 25)
- VAMP1 (vesicle associated membrane protein 1)

GO term: specific granule
Granule with a membranous, tubular internal structure, found primarily in mature neutrophil cells. Most are released into the extracellular fluid. Specific granules contain lactoferrin, lysozyme, vitamin B12 binding protein and elastase.
Identifier: GO:0042581
Synonyms: secondary granule
Parent terms: is a secretory granule
Child terms with annotated genes: specific granule membrane (3); specific granule lumen (1)
